Organism: Saccharomyces cerevisiae S288C
Source: Alliance of Genome Resources disease annotations
Evidence codes: IEA electronic annotation; IMP mutant phenotype; ISS sequence or structural similarity

Associated genes (1):
- ATP6 (F1F0 ATP synthase subunit a): implicated, IMP PMID:24316278; IMP PMID:30414414; IMP PMID:31276579; 5 more | implicated via orthology, IEA based on MT-ATP6 (Hsa)

Disease: NARP syndrome
A mitochondrial metabolism disease characterized by developmental delay, retinitis pigmentosa, dementia, seizures, ataxia, proximal neurogenic muscle weakness, and sensory neuropathy that has material basis in heteroplasmic mutation in the mitochondrial gene MTATP6.
Identifier: DOID:0111273
Synonyms: neurogenic muscle weakness, ataxia, and retinitis pigmentosa; neurogenic muscle weakness-ataxia-retinitis pigmentosa syndrome; neuropathy, ataxia and retinitis pigmentosa; neuropathy, ataxia, retinitis pigmentosa syndrome
Parent terms: is a retinitis pigmentosa; is a mitochondrial myopathy
